Organism: Xenopus laevis
Source: Xenbase phenotype annotations

Genes whose perturbation gives this phenotype (2):
- ctnnb1.L (catenin beta 1 L homeolog): mRNA injection PMID:28190730
- ctnnb1.S (catenin beta 1 S homeolog): mRNA injection PMID:28190730

Phenotype: abnormal detection of nodal flow
Abnormal detection of nodal flow.
Identifier: XPO:0131740
